iron ion binding
Caenorhabditis elegans, Gene Ontology annotations

Binding to an iron (Fe) ion.

Identifier: GO:0005506
Synonyms: iron binding
Parent terms: is a transition metal ion binding
Child terms with annotated genes: ferrous iron binding (10); ferric iron binding (4)
Aspect: molecular function
Evidence codes: IBA biological aspect of ancestor; IDA direct assay; IEA electronic annotation; ISS sequence or structural similarity

Genes annotated directly (3):
- dohh-1 (Deoxyhypusine hydroxylase): enables, ISS
- glb-6 (Globin-like protein 6): enables, IDA PMID:20518498
- jmjc-1 (Bifunctional lysine-specific demethylase and histidyl-hydroxylase NO66): enables, ISS

Genes annotated directly: enables, IEA (110):
- phy-3 (Fe2OG dioxygenase domain-containing protein)
- dpy-18 (Prolyl 4-hydroxylase subunit alpha-1)
- cyp-33C11 (CYtochrome P450 family)
- cyp-13A11 (Cytochrome P450)
- cyp-29A4 (Cytochrome P450)
- gbh-2 (Trimethyllysine dioxygenase, mitochondrial)
- cyp-35B2 (CYtochrome P450 family)
- cyp-33C5 (CYtochrome P450 family)
- cyp-34A9 (CYtochrome P450 family)
- daf-9 (3-ketosteroid oxygenase;Cytochrome P450)
- cyp-13A3 (Putative cytochrome P450 CYP13A3)
- cat-2 (Biopterin-dependent aromatic amino acid hydroxylase family profile domain-containing protein;Tyrosine 3-monooxygenase)
- cyp-35D1 (putative cytochrome P450 cyp-35D1)
- cyp-13A1 (Putative cytochrome P450 CYP13A1)
- cyp-14A1 (CYtochrome P450 family)
- cyp-33E1 (CYtochrome P450 family)
- haao-1 (3-hydroxyanthranilate 3,4-dioxygenase)
- cyp-14A5 (CYtochrome P450 family)
- cyp-34A1 (CYtochrome P450 family)
- pah-1 (Phenylalanine-4-hydroxylase)
- cyp-33C7 (CYtochrome P450 family)
- C54E4.5 (Inositol oxygenase)
- cyp-35B1 (CYtochrome P450 family)
- cyp-36A1 (putative cytochrome P450 CYP36A1)
- cyp-34A10 (CYtochrome P450 family)
- pef-1 (Serine/threonine-protein phosphatase with EF-hands pef-1)
- glb-1 (Globin-like protein)
- cyp-33B1 (CYtochrome P450 family)
- F42F12.4 (Acireductone dioxygenase)
- gbh-1 (putative gamma-butyrobetaine dioxygenase)
- cyp-33A1 (CYtochrome P450 family)
- alkb-1 (Fe2OG dioxygenase domain-containing protein)
- cyp-35A5 (CYtochrome P450 family)
- cyp-31A2 (CYtochrome P450 family)
- cyp-34A7 (CYtochrome P450 family)
- nfu-1 (NFU1 iron-sulfur cluster scaffold homolog, mitochondrial)
- cyp-34A8 (CYtochrome P450 family)
- cyp-13A6 (Putative cytochrome P450 CYP13A6)
- cyp-33C9 (CYtochrome P450 family)
- cyp-25A1 (Cytochrome P450)
- gad-3 (putative aldehyde oxidase gad-3)
- cyp-13A7 (Putative cytochrome P450 CYP13A7)
- cyp-13A4 (Putative cytochrome P450 CYP13A4)
- let-268 (Procollagen-lysine,2-oxoglutarate 5-dioxygenase)
- iscu-1 (NIF system FeS cluster assembly NifU N-terminal domain-containing protein)
- cyp-13B1 (Putative cytochrome P450 cyp-13B1)
- dach-1 (CYtochrome P450 family)
- glb-14 (Globin domain-containing protein)
- F35C8.5 (Cholesterol 25-hydroxylase-like protein)
- cyp-13A12 (Cytochrome P450)
- cyp-25A3 (Cytochrome P450)
- B0564.2 (Fe2OG dioxygenase domain-containing protein)
- F15E6.6 (Xanthine dehydrogenase)
- Y43F8B.19 (Fe2OG dioxygenase domain-containing protein)
- F49E12.10 (Fatty acid hydroxylase domain-containing protein)
- cyp-33C4 (CYtochrome P450 family)
- cyp-43A1 (Cytochrome P450)
- cyp-34A5 (CYtochrome P450 family)
- cyp-13B2 (Cytochrome P450)
- cdo-1 (Cysteine dioxygenase 1)
- cyp-35A4 (CYtochrome P450 family)
- phy-4 (Fe2OG dioxygenase domain-containing protein)
- C14E2.4 (Fe2OG dioxygenase domain-containing protein)
- cyp-14A4 (CYtochrome P450 family)
- cyp-44A1 (putative cytochrome P450 CYP44)
- cyp-25A6 (CYtochrome P450 family)
- drd-1 (Fatty acid hydroxylase domain-containing protein)
- alkb-8 (Fe2OG dioxygenase domain-containing protein)
- glb-34 (Globin domain-containing protein)
- cyp-14A2 (CYtochrome P450 family)
- Y92H12BL.4 (MTTase N-terminal domain-containing protein)
- cyp-33C8 (CYtochrome P450 family)
- cyp-35A2 (CYtochrome P450 family)
- cyp-35A3 (CYtochrome P450 family)
- cyp-31A3 (CYtochrome P450 family)
- cyp-23A1 (CYtochrome P450 family)
- phy-2 (Prolyl 4-hydroxylase subunit alpha-2)
- cyp-33C3 (CYtochrome P450 family)
- cyp-37B1 (Cytochrome P450)
- cyp-33C1 (CYtochrome P450 family)
- cyp-25A2 (Cytochrome P450)
- cyp-32A1 (Cytochrome P450)
- cyp-33E2 (CYtochrome P450 family)
- cyp-29A3 (Cytochrome P450)
- W07E11.1 (glutamate synthase (NADH))
- cyp-34A2 (CYtochrome P450 family)
- egl-9 (Hypoxia-inducible factor prolyl hydroxylase)
- cyp-35C1 (CYtochrome P450 family)
- xdh-1 (xanthine dehydrogenase)
- cyp-13A10 (Putative cytochrome P450 CYP13A10)
- cyp-25A4 (Cytochrome P450)
- cyp-13A8 (Putative cytochrome P450 CYP13A8)
- cyp-42A1 (Cytochrome P450 4V2)
- cyp-32B1 (Cytochrome P450 4c3)
- cyp-13A2 (Putative cytochrome P450 CYP13A2)
- cyp-33C12 (CYtochrome P450 family)
- cyp-13A5 (Putative cytochrome P450 CYP13A5)
- cyp-35A1 (CYtochrome P450 family)
- cyp-33C2 (CYtochrome P450 family)
- cyp-14A3 (CYtochrome P450 family)
- cyp-33E3 (CYtochrome P450 family)
- cyp-34A6 (CYtochrome P450 family)
- cyp-37A1 (CYtochrome P450 family)
- cyp-33D3 (CYtochrome P450 family)
- C17G10.1 (uS12 prolyl 3-hydroxylase)
- cyp-35B3 (CYtochrome P450 family)
- cyp-29A2 (Cytochrome P450)
- cyp-31A5 (CYtochrome P450 family)
- cyp-33D1 (CYtochrome P450 family)
- cyp-33C6 (CYtochrome P450 family)

Genes annotated directly: enables, IBA (6):
abce-1, dph-3, fat-5, fat-6, fat-7, Y54G11A.9

Further genes annotated to more specific terms (4):
- F02E9.7 (Tartrate-resistant acid phosphatase type 5)
- frh-1 (Frataxin, mitochondrial)
- ftn-1 (Ferritin)
- ftn-2 (Ferritin)
